microRNA: mmu-miR-6372
Species: Mus musculus
Database: DIANA-TarBase v9

Targets supported by HITS-CLIP (12):
- Txnrd1 (thioredoxin reductase 1)
- Smarcd2 (SWI/SNF related BAF chromatin remodeling complex subunit D2)
- Pdik1l (PDLIM1 interacting kinase 1 like)
- Ilkap (integrin-linked kinase-associated serine/threonine phosphatase 2C)
- Capza2 (capping actin protein of muscle Z-line subunit alpha 2)
- Zfyve1 (zinc finger, FYVE domain containing 1)
- Rbms1 (RNA binding motif, single stranded interacting protein 1)
- Sf3b2 (splicing factor 3b, subunit 2)
- Wdhd1 (WD repeat and HMG-box DNA binding protein 1)
- Dnajc7 (DnaJ heat shock protein family (Hsp40) member C7)
- Lif (leukemia inhibitory factor)
- Lonrf1 (LON peptidase N-terminal domain and ring finger 1)
